Organism: Xenopus laevis
Source: Alliance of Genome Resources disease annotations
Evidence codes: IEA electronic annotation

Associated genes (2):
- tonsl.S (tonsoku like, DNA repair protein S homeolog): implicated via orthology, IEA based on TONSL (Hsa)
- tonsl.L (ttonsoku like, DNA repair protein L homeolog): implicated via orthology, IEA based on TONSL (Hsa)

Disease: spondyloepimetaphyseal dysplasia, Sponastrime type
A spondyloepimetaphyseal dysplasia that is characterized by spondylar and nasal changes, with striations of the metaphyses that has material basis in autosomal recessive inheritance.
Identifier: DOID:5684
Synonyms: skeletal dysplasia with extra-skeletal manifestations; Sponastrime dysplasia; Spondylar and nasal alterations-striated metaphyses syndrome; Spondylar and nasal alterations with striated metaphyses; TONSL-related condition
Parent terms: is a autosomal recessive disease; is a spondyloepimetaphyseal dysplasia
